Organism: Homo sapiens
Source: GeneSigDB
Tissue: Pancreas
Study organism: Human
Platform: Custom cDNA Array
Source paper: PMID 14767473, SuppTable21

Genes (305):
MAT1A, SPCS3, ILF3, CCDC3, AREG, TIPARP, CYP3A7, GAS6, MSLN, CAV2, REG3A, GKAP1, CIAO3, SPOCK2, BTD, SPINK5, FRY, CDC42SE2, GLUD1, AMY2A, HABP2, HLA-DQB1, RGL2, PDP1, SOX6,
TCN1, TM4SF4, ACBD4, TAB1, EIF4E3, CLDN10, MEIS2, AKR1B10, LRRFIP2, RP11-428C6.1, KLHDC4, SELENOP, SLC25A1, JADE1, PCGF3, RNASEH2C, SDHAF3, RIPK2, CLU, FXYD2, GGT1, MMP1, LYSET, CLDN2, SEMA4A,
REG1A, SPP1, PLD2, MTA1, GRB10, UGT2B10, ZNF182, TMT1A, CX3CL1, AMOT, TIGD5, PITHD1, MEF2B, ZBTB16, APCS, FAM3B, USP11, PDLIM3, PLA2G6, PKIG, IMPA2, THSD4, MZF1, JOSD1, LSM4,
MTCL1, ACADVL, RBP4, PITPNM1, CRYM, ALDOB, MEF2C, SLC4A4, KCNJ16, PBX1, DGCR6, PIK3AP1, KLF9, ADH1A, PDZK1, PMM1, MAP1LC3B, LSM6, SLC2A2, ROR1, SLC39A5, CELA3A, PITPNC1, SERPING1, FAM171A1,
CHORDC1, MOB1B, PGLS, WLS, CLPS, PLPP5, KLF7, CD28, SEMA3F, HSD11B2, EVL, RBP1, ZNF562, ATP2A3, GRB14, RCAN2, AKR1C3, SLC1A1, ZSCAN18, SGK1, CPA1, PHKA1, LAMB2, NPR2, LYPD6B,
ASRGL1, HS3ST1, VNN2, NFIC, AMY1C, CELA2A, ZC2HC1C, HSPA1B, EGR1, INTS11, ZNF862, TLE1, ARL4C, TMEM37, SERPINA6, MUM1, CYP3A5, MS4A8, SERPINA5, PSMF1, DSEL, PPARA, ROGDI, SHISAL2B, MUC20,
CTSF, MUC5B, RRAGB, THAP7, RAB8A, WNK2, TOP2B, SCMH1, SHROOM3, NEURL4, TMEM117, UGT2B7, TP53INP1, STEAP4, BRPF3, FOLR1, PHKA2, ZCCHC14, TNFRSF14, DNALI1, RTN4RL1, FAM3D, PDGFD, NLGN1, MYOM1,
TNRC18, SFRP5, MVP, TTR, NRCAM, DET1, VSTM2L, UBA7, NR4A2, PDE7A, CERK, INPP5D, SP8, FGFR2, MEF2D, CHADL, SSTR5, AVPI1, WDR72, ANPEP, ZFP90, CA2, CYB5A, VTCN1, GPATCH2,
AKR1C4, SLC16A5, POU2AF3, VPS51, SNRPN, TFPI2, TXLNGY, LGALS2, ARSL, SENP1, CADPS, ARHGEF9, TNNI2, DDAH1, H6PD, HGD, CYP2C8, SAFB, XPOT, PABIR1, B3GNT3, SMARCD3, SEMA3B, ATF3, MST1,
CSRNP1, PDK4, TPPP3, SLC3A1, HIBADH, MYO5B, PRSS1, SEMA5A, PRPSAP2, TPD52L1, DNAJB1, SLC5A1, FRAS1, ZBTB7C, PHB1, NR4A1, NPNT, SGSM2, ANXA4, ZNF559, VIPR1, TRPM4, KLF16, VSIR, DLC1,
TFF3, GLIS3, ANO9, FCGBP, NEDD4L, HS6ST1, PLEKHG1, CYFIP2, PIGM, STOM, ADORA1, PNLIP, TCIM, CFAP410, TLE5, IL1R1, ANKRD52, LAMP2, DUSP1, BMX, HLA-DQA1, PXMP2, NR2F2, CPA2, COQ8A,
RBMS2, F5, SLAIN1, HPX, GADD45B, VGLL1, GATM, AC091736.5, POU5F1, EVA1C, C3, CHRNA2, NRARP, RXRB, ZNF385B, SLC40A1, GC, CBL, CHD3, REC8, ZBTB42, ANXA13, HCFC2, SFTPC, HNF1B,
SLC44A3, ADH1C, CES1, TNIK, ALDH3A2

Signature: Pancreas_Nakamura04_346genes
Supplemental Table2  A list of down-regulated genes
